microRNA set: articular cartilage development (GO:0061975)
Species: Homo sapiens
Database: miEAA, GO Annotations indirect mature

microRNAs (1):
hsa-miR-526b-5p
